primary ciliary dyskinesia 27
Danio rerio, Alliance of Genome Resources disease annotations

A primary ciliary dyskinesia that is characterized by autosomal recessive inheritance with neonatal respiratory distress, recurrent upper and lower airway disease, and bronchiectasis and has material basis in homozygous mutation in the CCDC65 gene on chromosome 12q13.

Identifier: DOID:0110611
Synonyms: CILD27; primary ciliary dyskinesia 27 without situs inversus
Parent terms: is a primary ciliary dyskinesia
Evidence codes: IEA electronic annotation

Associated genes (1):
- drc2 (dynein regulatory complex subunit 2): implicated via orthology, IEA based on DRC2 (Hsa)
